serum uric acid
Homo sapiens, Harmonizome dataset GAD Gene-Disease Associations

disease cluster belonging to disease group metabolic (Genetic Association Database)

Set type: disease
Association: gene-disease associations curated from genetic association studies
Measurement: genetic association by data aggregation from genome-wide association and other genetic association studies

Genes (11):
ABCG2, GCKR, SCGN, SLC17A1, SLC16A9, SLC22A12, CARMIL1, SLC22A11, PDZK1, SLC2A9, WDR1
